EGR3 (early growth response 3)
Homo sapiens, ChEA3 tissue library, cervix

Content: genes co-expressed with the factor in samples of this tissue

Co-expressed genes (300):
EGR2, FOS, NFKBIZ, HCAR3, BTG2, S100A7, HCAR2, PHACTR1, CFAP276, TAGAP, RP11-44F14.1, CSF2RB, SNTN, ARHGAP9, RP5-935K16.2, DUSP1, DUXAP7, LRRC70, MYLIP, GOLGA6L1, FRMD7, RPL7AP33, RGS13, FCGR3B, APBB1IP,
TBC1D7, GLULP3, CRISP2, MTCYBP23, RRN3P1, FCGR1BP, DYNLRB2, KLRB1, CLEC7A, KY, CTC-512J14.5, FHP1, ALPK1, TTC7B, QPCT, VNN2, CREB5, CAPSL, DEFA1, SPAG17, DGKB, PI3, AGR3, ZIC1, NMNAT1,
SELL, FOSB, ERP27, CSF3R, RHOH, PROK2, SPATA17, PTGER4, HNRNPA1P15, RASSF2, GMFG, S100A8, RILPL2, SETP9, PLEKHG7, RP11-342F17.1, CCL4L2, CSNK1A1L, IPCEF1, C5orf58, CD3D, LCP2, RP11-225N10.3, F5, PLEK,
MTND5P2, LRRIQ1, IL18RAP, ST20, CEACAM7, ZEB2, CXCR1, CTD-2562G15.2, P2RX4, MAP3K8, RP11-588L15.1, RGS2, MMP25, ZNF302, ADGRE3, ZNF713, RP11-925D8.3, RNF222, MYO9A, SCGB2A1, RP11-169L17.3, NAMPT, BST1, PECAM1, ATP5PDP3,
ZFP36, ITK, CFAP144, RP1-146I3.1, BCL2A1, Z97634.3, AC067945.3, CCL3L3, PNRC1, RP11-212F11.1, MYL6P4, SERPINB11, CD200R1L, PELI1, ZNF267, LY96, CIMIP1, GCA, COPS8P2, LRRC56, AC104651.3, ECT2L, RPL31P28, AC096775.2, BTNL3,
RP11-676B18.2, SCARF1, CH17-262O2.2, RP11-139K1.2, RP11-142L4.2, SCGB1D4, MTND6P20, KATNBL1P1, PCMTD1P1, GPR65, RP11-51L5.3, RP5-1025A1.2, MS4A8, AMY1C, CCL1, UBXN10, CFAP95, CCL15-CCL14, RP11-317G22.2, STOML3, SINHCAFP3, RP11-603B24.1, RP11-385J1.3, AC114755.3, XCL2,
SCB-64M4.1, TEKT1, RP11-644F5.15, ARHGEF40, ZBBX, RPL30P15, GPN2, RPL36AP21, SPAG6, ELOCP29, RPS3AP32, TLR4, CXCL14, RPL31P1, MORN5, CTD-3131K8.1, RP11-318G8.2, BEX5, CTD-2213F21.1, RP11-76H14.2, SLC17A3, FAM204CP, VPS26AP1, CIMIP6, MROH9,
MX2, AC005094.2, RP3-403A15.1, FAM216B, RP11-111F16.2, TMPRSS11F, DEUP1, RASGEF1B, GNLY, IRAG2, RP4-781L3.1, PHF2P2, RGS16, CTC-232P5.4, TAF1L, AQP9, ATP8A2P3, RP11-548N1.1, RP11-28P17.3, SPMIP6, RP11-325O24.2, LCMT2, RPS4XP21, CD69, FAM81B,
TMPRSS11B, CORO1A, PPP1R42, CA1, CD2, RNF130, RASGRP1, RP11-284B18.3, BTBD19, OSM, RP11-420K14.6, ZPR1, RPL21P44, RP11-1084A12.1, RPL31P35, S100A12, NPFFR1, RP1-7G5.5, LRRC37A11P, CTA-242H14.1, RP11-325E14.2, IQCF1, LYST, GZMK, TRPV3,
SLC51A, MAFF, ADGRE2, SUB1P1, ZNF665, LMO2, ARHGAP15, CPXM2, OR7E94P, MNDA, NME5, IL19, AC007790.4, C9orf72, EEF1GP4, FCAR, ZNG1E, RP11-382D8.5, RP11-771F20.1, MTND5P32, FFAR2, ZNF662, RP11-995C19.2, SPMIP11, RP11-798G7.4,
FCRL2, NIPSNAP3B, RP11-570L14.1, TRIM13, LST1, TREM1, ZNF585A, RP11-260N14.1, XKR3, RP11-420J11.1, TNF, GIMAP7, RP11-159F24.2, SLC25A21, KCNRG, USP15, ALOX5AP, CPB1, AC079834.1, RP11-272L13.4, GJD4, CATSPERG, IL20, CARD16, CCR1,
NMNAT1P3, AL049794.1, POM121L6P, RPS3P7, PLBD1, NPM1P31, PRDM5, FGL2, GZMA, IL1B, F2RL3, NCF2, CAPNS2, RP11-95M15.2, RPS23P9, KCNJ2, CD52, KCNA2, SLED1, MAP3K13, PTGS2, CABCOCO1, EAF2, PIGFP2, CAPS
